Organism: Bos taurus
Source: Gene Ontology annotations
Aspect: biological process
Evidence codes: IEA electronic annotation

Genes annotated directly (1):
- EPHB2 (EPH receptor B2): involved in, IEA

GO term: negative regulation of glutamate receptor signaling pathway
Any process that stops, prevents or reduces the frequency, rate or extent of glutamate receptor signaling pathway.
Identifier: GO:1900450
Synonyms: down regulation of glutamate receptor signaling pathway; down regulation of glutamate signaling pathway; down regulation of glutamate signalling pathway; down-regulation of glutamate receptor signaling pathway; down-regulation of glutamate signaling pathway; down-regulation of glutamate signalling pathway
Parent terms: is a negative regulation of signal transduction; is a regulation of glutamate receptor signaling pathway
Regulates: negatively regulates glutamate receptor signaling pathway
